N-cadherin signaling pathway
Homo sapiens, Rat Genome Database Pathway Ontology annotations

N-cadherin, or neuronal cadherin, is predominantly expressed in the brain. The pathway plays important roles in learning and memory.

Identifier: PW:0000993
Parent terms: is a classical cadherin signaling pathway
Evidence codes: EXP inferred from experiment

Genes annotated directly: EXP from PID (36):
- AXIN1 (axin 1)
- CALM1 (calmodulin 1)
- CALM2 (calmodulin 2)
- CALM3 (calmodulin 3)
- CAMK2G (calcium/calmodulin dependent protein kinase II gamma)
- CDC42 (cell division cycle 42)
- CDH2 (cadherin 2)
- CNR1 (cannabinoid receptor 1)
- CTNNA1 (catenin alpha 1)
- CTNNB1 (catenin beta 1)
- CTNND1 (catenin delta 1)
- CTTN (cortactin)
- DAGLA (diacylglycerol lipase alpha)
- DAGLB (diacylglycerol lipase beta)
- DCTN1 (dynactin subunit 1)
- FER (FER tyrosine kinase)
- FGFR1 (fibroblast growth factor receptor 1)
- GAP43 (growth associated protein 43)
- GJA1 (gap junction protein alpha 1)
- GRIA2 (glutamate ionotropic receptor AMPA type subunit 2)
- GSN (gelsolin)
- JUP (junction plakoglobin)
- KIF5B (kinesin family member 5B)
- LRP5 (LDL receptor related protein 5)
- MAPK8 (mitogen-activated protein kinase 8)
- MAPRE1 (microtubule associated protein RP/EB family member 1)
- MYL2 (myosin light chain 2)
- PIK3CA (phosphatidylinositol-4,5-bisphosphate 3-kinase catalytic subunit alpha)
- PIK3R1 (phosphoinositide-3-kinase regulatory subunit 1)
- PIP5K1C (phosphatidylinositol-4-phosphate 5-kinase type 1 gamma)
- PLCG1 (phospholipase C gamma 1)
- PTPN1 (protein tyrosine phosphatase non-receptor type 1)
- PTPN11 (protein tyrosine phosphatase non-receptor type 11)
- RAC1 (Rac family small GTPase 1)
- RHOA (ras homolog family member A)
- ROCK1 (Rho associated coiled-coil containing protein kinase 1)
